# 2,2'-BIPYRIDINE

Organism: Homo sapiens
Source: DSigDB
Evidence: PubChem bioassay activity

Targets (6):
- RUNX1 (RUNX family transcription factor 1): Potency 7.9433 uM
- CBFB (core-binding factor subunit beta): Potency 7.9433 uM
- CYP1A2 (cytochrome P450 family 1 subfamily A member 2)
- ABCB6 (ATP binding cassette subfamily B member 6 (LAN blood group))
- EHMT2 (euchromatic histone lysine methyltransferase 2): Potency 14.1254 uM
- BAZ2B (bromodomain adjacent to zinc finger domain 2B): Potency 79.4328 uM
